TMEM105 (Homo sapiens): relations recorded in MSigDB transcription factor motif sets

TMEM105 has its expression controlled by MTF1; REPIN1; TCF3.